Phenotype: oxidative stress resistance: decreased (tert-butyl hydroperoxide)
Species: Saccharomyces cerevisiae S288C
Database: Saccharomyces Genome Database phenotype annotations
Parent terms: is a oxidative stress resistance: decreased

Genes whose perturbation gives this phenotype (39):
- ADH1 (alcohol dehydrogenase ADH1): null, systematic mutation set PMID:15469827
- AHP1 (thioredoxin peroxidase AHP1): null, classical genetics PMID:10681558; null, classical genetics PMID:14555475
- AIM17 (Aim17p): null, systematic mutation set PMID:15469827
- AIM4 (Aim4p): null, systematic mutation set PMID:15469827
- BEM4 (Bem4p): null, systematic mutation set PMID:15469827
- CIK1 (Cik1p): null, systematic mutation set PMID:15469827
- DDC1 (Ddc1p): null, systematic mutation set PMID:15469827
- ERG28 (Erg28p): null, systematic mutation set PMID:15469827
- ERG29 (Erg29p): conditional, classical genetics, permissive temperature (25°C), oxidative stress impaired at both 25 deg C and 37 deg C PMID:23892078
- ERG3 (C-5 sterol desaturase): null, systematic mutation set PMID:15469827
- ERG6 (sterol 24-C-methyltransferase): null, systematic mutation set PMID:15469827; null, classical genetics, 4-fold increase in sensitivity relative to wt PMID:25965669
- FES1 (Hsp70 nucleotide exchange factor FES1): null, systematic mutation set PMID:15469827
- GRR1 (SCF ubiquitin ligase complex subunit GRR1): null, systematic mutation set PMID:15469827
- GSH1 (glutamate--cysteine ligase): null, classical genetics PMID:8662189
- HSP31 (glutathione-independent methylglyoxalase): null, classical genetics PMID:17395014
- KEL1 (Kel1p): null, systematic mutation set PMID:15469827
- NEM1 (Nem1-Spo7 phosphatase catalytic subunit NEM1): null, systematic mutation set PMID:15469827
- NPR3 (Npr3p): null, systematic mutation set PMID:15469827
- PEP7 (phosphatidylinositol-3-phosphate binding protein): null, systematic mutation set PMID:15469827
- POS5 (NADH kinase): null, systematic mutation set PMID:15469827
- PRS3 (ribose phosphate diphosphokinase subunit PRS3): null, systematic mutation set PMID:15469827
- RCK1 (putative serine/threonine protein kinase RCK1): null, classical genetics, moderate growth defect after exposure to tBOOH PMID:15341652
- RCK2 (serine/threonine protein kinase RCK2): null, classical genetics, pronounced growth defect after exposure to tBOOH PMID:15341652
- RIC1 (Ric1p): null, systematic mutation set PMID:15469827
- RPB4 (DNA-directed RNA polymerase II subunit RPB4): null, systematic mutation set PMID:15469827
- RRN10 (Rrn10p): null, systematic mutation set PMID:15469827
- SAC1 (phosphatidylinositol-3-phosphatase SAC1): null, systematic mutation set PMID:15469827
- SKN7 (kinase-regulated stress-responsive transcription factor SKN7): null, classical genetics PMID:16862604; null, classical genetics PMID:19304952
- SNF6 (Snf6p): null, systematic mutation set PMID:15469827
- SNR69 (ncRNA): null, classical genetics, measured during exponential growth PMID:18256246
- TEL1 (DNA-binding protein kinase TEL1): null, classical genetics, tel1-Δ cells show complete lack of growth on 2 mM tert-butyl hydroperoxide unless supplemented with  PMID:29606760
- TRX2 (thioredoxin TRX2): null, classical genetics PMID:16862604
- TSA1 (thioredoxin peroxidase TSA1): null, classical genetics PMID:10681558; null, classical genetics PMID:16862604
- VAM3 (SNAP receptor VAM3): null, systematic mutation set PMID:15469827
- VMA7 (H(+)-transporting V1 sector ATPase subunit F): null, systematic mutation set PMID:15469827
- YAP1 (DNA-binding transcription factor YAP1): null, classical genetics PMID:16862604
- YCL007C: null, systematic mutation set PMID:15469827
- YET3 (Yet3p): null, systematic mutation set PMID:15469827
- YPR096C (uncharacterized protein): null, systematic mutation set PMID:15469827
